# melanosome transport

Organism: Danio rerio
Source: FishEnrichr library Phenotype GeneRIF Predicted zscore
Set type: genes predicted for the term from their co-expression with genes already linked to it

Genes (66):
ahi1 atp6v0ca bbs1 cc2d2a cdc14aa cdkl1 cep290 cep72 cetn4 cfap298 cfap53 chrna6 clstn1 crb1 daw1 dmrt1 dnaaf4 drc4 dzip1l elovl4b foxj1a gatd3l gja4 gnb1a gnb5b
gsdf guca1c hs3st3l ift56 ift88 inaa irag2 itgb8 kif17 kitb lrp2a map9 mef2d mitfa ndrg1b nme2a oca2 opn1lw1 opn1lw2 opn1sw2 opn4.1 piwil1 pmela pmelb ppp3ca
prnpa rbp3 rho sema6d shhb six7 slc24a5 slc2a10 slc45a2 stk36 sult4a1 sycp1 tspan36 unc119a1 vamp2 wnt9a
